# oligomeganephronia

Organism: Caenorhabditis elegans
Source: Alliance of Genome Resources disease annotations
Evidence codes: IEA electronic annotation

A renal hypoplasia characterized by bilateral reduced kidney size with a marked decrease in the total number of nephrons.

Associated genes (1):
- ced-9 (Apoptosis regulator ced-9): implicated via orthology, IEA based on Bcl2 (Mmu)

Identifier: DOID:0111142
Synonyms: Oligomeganephronic renal hypoplasia
Parent terms: is a renal hypoplasia
